# phosphatidylinositol transfer activity

Organism: Gallus gallus
Source: Gene Ontology annotations
Aspect: molecular function
Evidence codes: IBA biological aspect of ancestor; IEA electronic annotation

Removes phosphatidylinositol from a membrane or a monolayer lipid particle, transports it through the aqueous phase while protected in a hydrophobic pocket, and brings it to an acceptor membrane or lipid particle.

Genes annotated directly (5):
- PLTP (phospholipid transfer protein): enables, IEA
- TNFAIP8L3 (TNF alpha induced protein 8 like 3): enables, IBA; IEA
- C2CD2L (C2CD2 like): enables, IBA; IEA
- OSBPL2 (oxysterol binding protein like 2): enables, IEA
- PITPNM3 (PITPNM family member 3): enables, IEA

Genes annotated directly: enables, IEA; IBA (6):
- PITPNA (phosphatidylinositol transfer protein alpha)
- PITPNB (phosphatidylinositol transfer protein beta)
- PITPNC1 (phosphatidylinositol transfer protein cytoplasmic 1)
- PITPNC1L (phosphatidylinositol transfer protein, cytoplasmic 1-like)
- PITPNM1 (phosphatidylinositol transfer protein membrane associated 1)
- PITPNM2 (phosphatidylinositol transfer protein membrane associated 2)

Identifier: GO:0008526
Synonyms: phosphatidylinositol carrier activity
Parent terms: is a lipid transfer activity
